# Chromosome 14

Organism: Homo sapiens
Source: miEAA, miRBase Chromosomes mature

microRNAs (157):
hsa-miR-1185-1-3p, hsa-miR-1185-2-3p, hsa-miR-1185-5p, hsa-miR-1193, hsa-miR-1197, hsa-miR-12121, hsa-miR-1247-3p, hsa-miR-1247-5p, hsa-miR-1260a, hsa-miR-127-3p, hsa-miR-127-5p, hsa-miR-134-3p, hsa-miR-134-5p, hsa-miR-136-3p, hsa-miR-136-5p, hsa-miR-151b, hsa-miR-154-3p, hsa-miR-154-5p, hsa-miR-203a-3p, hsa-miR-203a-5p, hsa-miR-203b-3p, hsa-miR-203b-5p, hsa-miR-208a-3p, hsa-miR-208a-5p, hsa-miR-208b-3p,
hsa-miR-208b-5p, hsa-miR-2392, hsa-miR-299-3p, hsa-miR-299-5p, hsa-miR-300, hsa-miR-3171, hsa-miR-3173-3p, hsa-miR-3173-5p, hsa-miR-323a-3p, hsa-miR-323a-5p, hsa-miR-323b-3p, hsa-miR-323b-5p, hsa-miR-329-3p, hsa-miR-329-5p, hsa-miR-337-3p, hsa-miR-337-5p, hsa-miR-342-3p, hsa-miR-342-5p, hsa-miR-345-3p, hsa-miR-345-5p, hsa-miR-369-3p, hsa-miR-369-5p, hsa-miR-370-3p, hsa-miR-370-5p, hsa-miR-376a-2-5p,
hsa-miR-376a-3p, hsa-miR-376a-5p, hsa-miR-376b-3p, hsa-miR-376b-5p, hsa-miR-376c-3p, hsa-miR-376c-5p, hsa-miR-377-3p, hsa-miR-377-5p, hsa-miR-379-3p, hsa-miR-379-5p, hsa-miR-380-3p, hsa-miR-380-5p, hsa-miR-381-3p, hsa-miR-381-5p, hsa-miR-382-3p, hsa-miR-382-5p, hsa-miR-409-3p, hsa-miR-409-5p, hsa-miR-410-3p, hsa-miR-410-5p, hsa-miR-411-3p, hsa-miR-411-5p, hsa-miR-412-3p, hsa-miR-412-5p, hsa-miR-4307,
hsa-miR-4308, hsa-miR-4309, hsa-miR-431-3p, hsa-miR-431-5p, hsa-miR-432-3p, hsa-miR-432-5p, hsa-miR-433-3p, hsa-miR-433-5p, hsa-miR-4503, hsa-miR-4504, hsa-miR-4505, hsa-miR-4506, hsa-miR-4507, hsa-miR-4537, hsa-miR-4538, hsa-miR-4539, hsa-miR-4706, hsa-miR-4707-3p, hsa-miR-4707-5p, hsa-miR-4708-3p, hsa-miR-4708-5p, hsa-miR-4709-3p, hsa-miR-4709-5p, hsa-miR-4710, hsa-miR-485-3p,
hsa-miR-485-5p, hsa-miR-487a-3p, hsa-miR-487a-5p, hsa-miR-487b-3p, hsa-miR-487b-5p, hsa-miR-493-3p, hsa-miR-493-5p, hsa-miR-494-3p, hsa-miR-494-5p, hsa-miR-495-3p, hsa-miR-495-5p, hsa-miR-496, hsa-miR-5195-3p, hsa-miR-5195-5p, hsa-miR-539-3p, hsa-miR-539-5p, hsa-miR-541-3p, hsa-miR-541-5p, hsa-miR-543, hsa-miR-544a, hsa-miR-548h-5p, hsa-miR-548y, hsa-miR-5580-3p, hsa-miR-5580-5p, hsa-miR-5586-3p,
hsa-miR-5586-5p, hsa-miR-5694, hsa-miR-6076, hsa-miR-624-3p, hsa-miR-624-5p, hsa-miR-625-3p, hsa-miR-625-5p, hsa-miR-654-3p, hsa-miR-654-5p, hsa-miR-655-3p, hsa-miR-655-5p, hsa-miR-656-3p, hsa-miR-656-5p, hsa-miR-665, hsa-miR-668-3p, hsa-miR-668-5p, hsa-miR-6717-5p, hsa-miR-6764-3p, hsa-miR-6764-5p, hsa-miR-6765-3p, hsa-miR-6765-5p, hsa-miR-758-3p, hsa-miR-758-5p, hsa-miR-770-5p, hsa-miR-7703,
hsa-miR-7843-3p, hsa-miR-7843-5p, hsa-miR-7855-5p, hsa-miR-8071, hsa-miR-889-3p, hsa-miR-889-5p, hsa-miR-9718
